Hematopoietic cells, Lung
Homo sapiens, singleCellBase

Papers: Single cell reconstruction of Human basal cell diversity in normal and IPF lung
Tissue: Lung

Markers, PMID 32692579 (1):
PTPRC
